GO term: planar dichotomous subdivision of terminal units involved in lung branching morphogenesis
Species: Mus musculus
Database: Gene Ontology annotations
Description: The process in which a lung bud bifurcates parallel to the plane of the previous bud.
Identifier: GO:0060489
Parent terms: is a dichotomous subdivision of terminal units involved in lung branching
Aspect: biological process
Evidence codes: IMP mutant phenotype

Genes annotated directly (2):
- Celsr1 (cadherin, EGF LAG seven-pass G-type receptor 1): acts upstream of or within, IMP PMID:20223754
- Vangl2 (VANGL planar cell polarity 2): acts upstream of or within, IMP PMID:20223754
